Organism: Sus scrofa
Source: Gene Ontology annotations
Aspect: molecular function
Evidence codes: IEA electronic annotation

Genes annotated directly (3):
- ABCA7 (ATP binding cassette subfamily A member 7): enables, IEA
- ABCG1 (ATP binding cassette subfamily G member 1): enables, IEA
- ABCA1 (ATP binding cassette subfamily A member 1): enables, IEA

Further genes annotated to more specific terms (11):
- A0A287AE00
- ABCA2 (ATP binding cassette subfamily A member 2)
- ABCB1 (ATP-binding cassette, sub-family B (MDR/TAP), member 1)
- ATP11A (ATPase phospholipid transporting 11A)
- ATP11B (ATPase phospholipid transporting 11B (putative))
- ATP8A1 (ATPase phospholipid transporting 8A1)
- ATP8B1 (ATPase phospholipid transporting 8B1)
- ATP8B3 (ATPase phospholipid transporting 8B3)
- I3LV60
- LOC100625134 (phospholipid-transporting ATPase IB)
- RFT1 (RFT1 homolog)

GO term: floppase activity
Catalysis of the movement of a lipid from the cytosolic to the exoplasmic leaflet of a membrane, using energy from the hydrolysis of ATP.
Identifier: GO:0140328
Synonyms: floppase activity (cytosolic to exoplasmic leaflet)
Parent terms: is a ATPase-coupled intramembrane lipid carrier activity
Child terms with annotated genes: glycolipid floppase activity (1); sphingolipid floppase activity (2); phosphatidylcholine floppase activity (7); phosphatidylserine floppase activity (8)
